# inositol-1,3,4,6-tetrakisphosphate 5-kinase activity

Organism: Arabidopsis thaliana
Source: Gene Ontology annotations
Aspect: molecular function
Evidence codes: IEA electronic annotation

Catalysis of the reaction: 1D-myo-inositol 1,3,4,6-tetrakisphosphate + ATP = 1D-myo-inositol 1,3,4,5,6-pentakisphosphate + ADP + H+.

Genes annotated directly (2):
- IPK2a (inositol polyphosphate kinase 2 alpha): enables, IEA
- IPK2BETA (inositol polyphosphate kinase 2 beta): enables, IEA

Identifier: GO:0047326
Synonyms: inositol 1,3,4,6-tetrakisphosphate 5-kinase activity
Parent terms: is a inositol tetrakisphosphate kinase activity
